Gene list: Flupirtine CTD 00001630
Species: Homo sapiens
Database: Enrichr library DSigDB
Set type: genes related to a drug: targets, kinase assay hits, perturbation signatures and literature links
Resource: http://tanlab.ucdenver.edu/DSigDB/DSigDBv1.0/

Genes (14):
- ABCB11 (ATP binding cassette subfamily B member 11)
- BCL2 (BCL2 apoptosis regulator)
- CASP2 (caspase 2)
- CBX1 (chromobox 1)
- CYP2D6 (cytochrome P450 family 2 subfamily D member 6 (gene/pseudogene))
- CYP3A4 (cytochrome P450 family 3 subfamily A member 4)
- EHMT2 (euchromatic histone lysine methyltransferase 2)
- EYA2 (EYA transcriptional coactivator and phosphatase 2)
- GLS (glutaminase)
- HIF1A (hypoxia inducible factor 1 subunit alpha)
- HSD17B10 (hydroxysteroid 17-beta dehydrogenase 10)
- RGS4 (regulator of G protein signaling 4)
- TIA1 (TIA1 cytotoxic granule associated RNA binding protein)
- VDR (vitamin D receptor)
